GO term: negative regulation of vascular associated smooth muscle cell migration
Species: Canis lupus familiaris
Database: Gene Ontology annotations
Description: Any process that stops, prevents or reduces the frequency, rate or extent of vascular associated smooth muscle cell migration.
Identifier: GO:1904753
Synonyms: down regulation of vascular associated smooth muscle cell migration; down regulation of vascular smooth muscle cell migration; down-regulation of vascular associated smooth muscle cell migration; down-regulation of vascular smooth muscle cell migration; downregulation of vascular associated smooth muscle cell migration; downregulation of vascular smooth muscle cell migration
Parent terms: is a negative regulation of smooth muscle cell migration; is a regulation of vascular associated smooth muscle cell migration
Regulates: negatively regulates vascular associated smooth muscle cell migration
Aspect: biological process
Evidence codes: IEA electronic annotation

Genes annotated directly (1):
- MYOCD (myocardin): involved in, IEA
